Organism: Mus musculus
Source: miEAA, miRPathDB GO Biological process mature

microRNAs (1):
- mmu-miR-16-5p

microRNA set: calcium ion transmembrane import into cytosol
